Gene list: Aprobarbital
Species: Homo sapiens
Database: Harmonizome dataset HMDB Metabolites of Enzymes
Link: http://www.hmdb.ca/metabolites/HMDB15441
Set type: metabolite
Association: protein-metabolite associations by manual literature curation
Measurement: association by literature curation

Genes (8):
GABRA4 GABRA3 GRIA2 GABRA6 GRIK2 GABRA5 GABRA2 GABRA1
